Stickler syndrome, type 1
Homo sapiens, DisGeNET, curated associations

UMLS: C2020284
Class: Disease or Syndrome

Associated genes (5):
- COL2A1 (collagen type II alpha 1 chain): score 0.80; CTD, GENOMICS_ENGLAND, ORPHANET, UNIPROT; 6 papers
- COL11A1 (collagen type XI alpha 1 chain): score 0.60; GENOMICS_ENGLAND; 0 papers
- COL9A3 (collagen type IX alpha 3 chain): score 0.33; GENOMICS_ENGLAND; 1 papers
- LOXL3 (lysyl oxidase like 3): score 0.33; GENOMICS_ENGLAND; 1 papers
- COL9A2 (collagen type IX alpha 2 chain): score 0.32; GENOMICS_ENGLAND; 1 papers
